# Desmosome Assembly

Organism: Homo sapiens
Source: Enrichr library Elsevier Pathway Collection
Set type: genes taking part in a curated pathway
Resource: http://www.transgene.ru/disease-pathways/

Genes (18):
- DSC2 (desmocollin 2)
- DSC1 (desmocollin 1)
- DSG3 (desmoglein 3)
- CTNNB1 (catenin beta 1)
- PKP2 (plakophilin 2)
- PNN (pinin, desmosome associated protein)
- PKP4 (plakophilin 4)
- PLEC (plectin)
- PKP3 (plakophilin 3)
- DSP (desmoplakin)
- PPL (periplakin)
- DSG2 (desmoglein 2)
- EVPL (envoplakin)
- DSG1 (desmoglein 1)
- JUP (junction plakoglobin)
- CDH1 (cadherin 1)
- PKP1 (plakophilin 1)
- DSC3 (desmocollin 3)
